# positive regulation of epidermal cell differentiation

Organism: Homo sapiens
Source: miEAA, miRPathDB GO Biological process mature

microRNAs (1):
- hsa-miR-31-5p
